# CD8 T CL0000625

Organism: Homo sapiens
Source: Enrichr library Azimuth Cell Types 2021
Set type: marker genes of a cell type
Resource: https://azimuth.hubmapconsortium.org/

Genes (10):
- CCL5 (C-C motif chemokine ligand 5)
- CD3D (CD3 delta subunit of T-cell receptor complex)
- CD3G (CD3 gamma subunit of T-cell receptor complex)
- CD8A (CD8 subunit alpha)
- CD8B (CD8 subunit beta)
- GZMA (granzyme A)
- GZMH (granzyme H)
- NKG7 (natural killer cell granule protein 7)
- RPL34 (ribosomal protein L34)
- RPS27 (ribosomal protein S27)
